# PD229444

Organism: Homo sapiens
Source: Probes & Drugs

Targets (9):
- SRC (SRC proto-oncogene, non-receptor tyrosine kinase): biochemical pActivity 6.4
- FYN (FYN proto-oncogene, Src family tyrosine kinase): biochemical pActivity 6.1
- FLT3 (fms related receptor tyrosine kinase 3): biochemical pActivity 6.1
- BLK (BLK proto-oncogene, Src family tyrosine kinase): biochemical pActivity 6.6
- PIM1 (Pim-1 proto-oncogene, serine/threonine kinase): biochemical pActivity 6.8
- LYN (LYN proto-oncogene, Src family tyrosine kinase): biochemical pActivity 6.6
- FLT4 (fms related receptor tyrosine kinase 4): biochemical pActivity 5.2
- AURKB (aurora kinase B): biochemical pActivity 5.4
- LCK (LCK proto-oncogene, Src family tyrosine kinase): biochemical pActivity 6.5
